Organism: Homo sapiens
Source: Harmonizome dataset COMPARTMENTS Curated Protein Localization Evidence Scores
Set type: cellular component
Association: protein-cellular component associations by integrating evidence from manual literature curation
Measurement: association by literature curation

Genes (36):
SEPTIN12, DYNLT4, PRKACA, PGAM4, SLC26A3, CATSPERD, SLC26A6, RPGR, NHERF1, TEKT3, PTCHD3, TXNDC8, CATSPERG, CATSPER4, SEPTIN4, GAPDHS, AKAP4, AKAP3, GLIPR1L1, IFT27, SPAG17, SLIRP, PACRG, SPEF2, DRD2,
PFKM, OAZ3, FSCB, AK2, AK1, FLACC1, RNF38, MNS1, IFT172, NME5, IFT81

Set: sperm flagellum
A microtubule-based flagellum (or cilium) that is part of a sperm, a mature male germ cell that develops from a spermatid. (Gene Ontology, GO_0036126)
